GO term: chromatin binding
Species: Danio rerio
Database: Gene Ontology annotations
Description: Binding to chromatin, the network of fibers of DNA, protein, and sometimes RNA, that make up the chromosomes of the eukaryotic nucleus during interphase.
Identifier: GO:0003682
Parent terms: is a binding
Child terms with annotated genes: chromatin DNA binding (35); nucleosome binding (27); promoter-specific chromatin binding (14)
Aspect: molecular function
Evidence codes: IBA biological aspect of ancestor; IDA direct assay; IEA electronic annotation; ISS sequence or structural similarity

Genes annotated directly (27):
- tmpoa (thymopoietin a): enables, IDA PMID:12734396
- ldb2a (LIM domain binding 2a): enables, IDA PMID:25665164
- atoh1a (atonal bHLH transcription factor 1a): enables, IDA PMID:25568117
- klf6a (KLF transcription factor 6a): enables, IDA PMID:26015096
- rnf168 (ring finger protein 168): enables, ISS; IEA
- ewsr1a (EWS RNA binding protein 1a): enables, IDA PMID:25617839
- pou5f3 (POU domain, class 5, transcription factor 3): enables, IDA PMID:24643012; IDA (part of nucleosome organization) PMID:30674556
- msl1a (MSL complex subunit 1a): contributes to, IBA
- foxc1a (forkhead box C1a): enables, IDA PMID:25724646
- per2 (period circadian clock 2): enables, IDA PMID:25673850
- kdm8 (lysine demethylase 8): enables, ISS; IBA; IEA
- klf3 (KLF transcription factor 3): enables, IDA PMID:26015096
- cdx4 (caudal type homeobox 4): enables, IDA PMID:24286030
- meox1 (mesenchyme homeobox 1): enables, IDA PMID:25119043
- ctcf (CCCTC-binding factor (zinc finger protein)): enables, IDA PMID:24321385; IDA PMID:32334414
- cnbpa (CCHC-type zinc finger, nucleic acid binding protein a): enables, IDA PMID:25151948
- rnf8 (ring finger protein 8, E3 ubiquitin protein ligase): enables, ISS; IEA
- sox9a (SRY-box transcription factor 9a): enables, IDA PMID:25568117
- msl1b (MSL complex subunit 1b): contributes to, IBA
- mcmbp (minichromosome maintenance complex binding protein): enables, ISS (happens during mitotic S phase); IBA
- kdm1a (lysine demethylase 1a): enables, IBA; IEA
- grhl3 (grainyhead like transcription factor 3): enables, IDA PMID:24915580
- mcm3 (minichromosome maintenance complex component 3): enables, IDA PMID:18974873
- bmal1b (basic helix-loop-helix ARNT like 1b): enables, IDA PMID:25673850
- vsx1 (visual system homeobox 1 homolog, chx10-like): enables, IDA PMID:25150888
- mcm2 (minichromosome maintenance complex component 2): enables, IDA PMID:18974873
- sox2 (SRY-box transcription factor 2): enables, IDA PMID:24643012

Genes annotated directly: enables, IBA (79):
- actl6a (actin like 6A)
- asxl2 (ASXL transcriptional regulator 2)
- atxn1b (ataxin 1b)
- atxn1l (ataxin 1 like)
- cbx1a (chromobox 1a)
- cbx3a (chromobox 3a)
- cdc45 (CDC45 cell division cycle 45 homolog (S. cerevisiae))
- cgasa (cyclic GMP-AMP synthase a)
- chd1 (chromodomain helicase DNA binding protein 1)
- chd2 (chromodomain helicase DNA binding protein 2)
- chd3 (chromodomain helicase DNA binding protein 3)
- chd4a (chromodomain helicase DNA binding protein 4a)
- chd4b (chromodomain helicase DNA binding protein 4b)
- chd6 (chromodomain helicase DNA binding protein 6)
- chd7 (chromodomain helicase DNA binding protein 7)
- chd8 (chromodomain helicase DNA binding protein 8)
- chd9 (chromodomain helicase DNA binding protein 9)
- ep400 (E1A binding protein p400)
- ezh1 (enhancer of zeste 1 polycomb repressive complex 2 subunit)
- ezh2 (enhancer of zeste 2 polycomb repressive complex 2 subunit)
- hmgn1a (high mobility group nucleosome binding domain 1a)
- hmgn1b (high mobility group nucleosome binding domain 1b)
- hmgn3 (high mobility group nucleosomal binding domain 3)
- hmgn6 (high mobility group nucleosome binding domain 6)
- hmgn7 (high mobility group nucleosomal binding domain 7)
- kat6b (lysine acetyltransferase 6B)
- l3mbtl1a
- l3mbtl1b (L3MBTL histone methyl-lysine binding protein 1b)
- mbd6 (methyl-CpG binding domain protein 6)
- mbtd1 (mbt domain containing 1)
- mllt1a (MLLT1 super elongation complex subunit a)
- mllt1b (MLLT1 super elongation complex subunit b)
- mllt3 (MLLT3 super elongation complex subunit)
- nap1l4a (nucleosome assembly protein 1-like 4a)
- ncaph2 (non-SMC condensin II complex, subunit H2)
- nipbla (NIPBL cohesin loading factor a)
- nipblb (NIPBL cohesin loading factor b)
- noc3l (NOC3-like DNA replication regulator)
- npm1a (nucleophosmin 1a)
- npm1b (nucleophosmin 1b)
- npm2a (nucleophosmin/nucleoplasmin, 2a)
- paf1 (PAF1 homolog, Paf1/RNA polymerase II complex component)
- phc2a (polyhomeotic homolog 2a (Drosophila))
- phc2b (polyhomeotic homolog 2b (Drosophila))
- phc3a (polyhomeotic homolog 3a)
- phc3b (polyhomeotic homolog 3b)
- phf13 (PHD finger protein 13)
- phf19 (PHD finger protein 19)
- phf21aa (PHD finger protein 21Aa)
- pola1 (polymerase (DNA directed), alpha 1)
- rad21a (RAD21 cohesin complex component a)
- rad21b (RAD21 cohesin complex component b)
- samd1a (sterile alpha motif domain containing 1a)
- samd1b (sterile alpha motif domain containing 1b)
- samd7 (sterile alpha motif domain containing 7)
- scml2 (Scm polycomb group protein like 2)
- scml4 (Scm polycomb group protein like 4)
- sfmbt2 (Scm like with four mbt domains 2)
- si:ch211-269e2.1 (si:ch211-269e2.1)
- smarca1 (SNF2 related chromatin remodeling ATPase 1)
- smarca5 (SNF2 related chromatin remodeling ATPase 5)
- smarcad1a (SNF2 related chromatin remodeling ATPase with DExD box 1a)
- smarcad1b (SNF2 related chromatin remodeling ATPase with DExD box 1b)
- smc2 (structural maintenance of chromosomes 2)
- stag1a (STAG1 cohesin complex component a)
- stag2a (STAG2 cohesin complex component a)
- stag2b (STAG2 cohesin complex component b)
- stpg1 (sperm-tail PG-rich repeat containing 1)
- stpg4 (sperm-tail PG-rich repeat containing 4)
- tada2a (transcriptional adaptor 2A)
- tada2b (transcriptional adaptor 2B)
- taf2 (TAF2 RNA polymerase II, TATA box binding protein (TBP)-associated factor)
- tasorb (transcription activation suppressor b)
- ttf1.4 (transcription termination factor 1, tandem duplicate 4)
- ttf1.5 (transcription termination factor 1, tandem duplicate 5)
- ttf1.6 (transcription termination factor 1, tandem duplicate 6)
- wdhd1 (WD repeat and HMG-box DNA binding protein 1)
- wdr82 (WD repeat domain 82)
- zmp:0000000926 (zmp:0000000926)

Genes annotated directly: enables, IEA (15):
- ash1l (ASH1 like histone lysine methyltransferase)
- bahcc1a (BAH domain and coiled-coil containing 1a)
- bahcc1b (BAH domain and coiled-coil containing 1b)
- bcl6aa (BCL6 transcription repressor aa)
- dnmt1 (DNA methyltransferase 1)
- glyr1 (glyoxylate reductase 1 homolog (Arabidopsis))
- hnrnpub (heterogeneous nuclear ribonucleoprotein Ub)
- kat5b (lysine acetyltransferase 5b)
- mta1 (metastasis associated 1)
- mta2 (metastasis associated 1 family, member 2)
- mta3 (metastasis associated 1 family, member 3)
- orc1 (origin recognition complex, subunit 1)
- pbrm1l (polybromo 1, like)
- rerea (arginine-glutamic acid dipeptide (RE) repeats a)
- tnrc18 (trinucleotide repeat containing 18)

Genes annotated directly: enables, ISS; IBA (6):
ticrr mrnip lrwd1 waca rnf2 primpol

Genes annotated directly: enables, ISS (16):
hpf1 kat2a phf8 ube2t kmt5b hdac3 rag2 foxn4 prkcbb neurog1 bap1 tdrd3 jarid2b dnajc2 rbmx ikzf5

Genes annotated directly: enables, IEA; IBA (4):
klhdc3, bahd1, pbrm1, cramp1

Further genes annotated to more specific terms (53):
tox3, kdm6ba, hira, tox4a, morf4l1, chd1l, setdb1a, suz12a, tp53, eed, wbp2, insm1b, jmjd1ca, pcgf1, ep300b, mllt10, parp1, si:dkey-23a13.17, rnf169, arid1aa, kdm3b, suz12b, bmi1a, znf750, bmi1b,
atrx, supt6h, setdb1b, si:ch73-368j24.12, kdm6a, si:ch73-368j24.11, insm1a, kdm6al, macroh2a1, arid1b, sap30l, hnrnpua, arid1ab, jmjd1cb, sbno2b, ssrp1a, med12, egr1, ep300a, zgc:110216, crebbpa, h1l1, cabin1, kdm6bb, tox2,
sp7, myod1, tox
